Trichophyton interdigitale MR816: curated Gene Ontology annotations
Source: UniProt-GOA
Evidence codes: ISS sequence or structural similarity

ABC-type azole transporter activity (molecular function, GO:0140394)
- MDR2 (ABC multidrug transporter MDR2): enables, ISS
